Set: si:ch73-63e15
Species: Danio rerio
Database: FishEnrichr library GO Biological Process 2018
Set type: genes annotated to a Gene Ontology biological process

Genes (30):
- inpp5ka (inositol polyphosphate-5-phosphatase Ka)
- her1 (hairy-related 1)
- bmal1a (basic helix-loop-helix ARNT like 1a)
- zar1 (zygote arrest 1)
- jarid2b (jumonji and AT-rich interaction domain containing 2b)
- hif1ab (hypoxia inducible factor 1 subunit alpha b)
- hes6 (hes family bHLH transcription factor 6)
- ldb2a (LIM domain binding 2a)
- inpp5kb (inositol polyphosphate-5-phosphatase Kb)
- lhx1a (LIM homeobox 1a)
- LOC101884037 (uncharacterized LOC101884037)
- e2f8 (E2F transcription factor 8)
- six6a (SIX homeobox 6a)
- ldb2b (LIM domain binding 2b)
- nfyc (nuclear transcription factor Y, gamma)
- six6b (SIX homeobox 6b)
- ppardb (peroxisome proliferator-activated receptor delta b)
- znf703 (zinc finger protein 703)
- her2 (hairy-related 2)
- ruvbl2 (RuvB-like AAA ATPase 2)
- setdb2 (SET domain bifurcated histone lysine methyltransferase 2)
- ldb1a (LIM domain binding 1a)
- hes3 (hes family bHLH transcription factor 3)
- wnt11 (wingless-type MMTV integration site family, member 11)
- pparda (peroxisome proliferator-activated receptor delta a)
- dpf2l (D4, zinc and double PHD fingers family 2, like)
- si:dkeyp-68b7
- e2f7 (E2F transcription factor 7)
- cnot10 (CCR4-NOT transcription complex, subunit 10)
- si:ch73-299h12
